smooth muscle cell
Homo sapiens, Harmonizome dataset TISSUES Text-mining Tissue Protein Expression Evidence Scores

Muscle tissue that lacks cross striations, that is made up of elongated spindle-shaped cells having a central nucleus, and that is found in vertebrate visceral structures (as the stomach and bladder) as thin sheets performing functions not subject to conscious control by the mind and in all or most of the musculature of invertebrates other than arthropods. (BRENDA Tissue and Enzyme Source Ontology, BTO_0004576)

Set type: tissue
Association: protein-tissue associations from automated text-mining of biomedical literature
Measurement: association by text-mining

Genes (850):
MYOCD, TAGLN, MYH11, SMTN, CALD1, APOE, PDGFB, FN1, SRF, TGFB1, FGF2, EDN1, NOS3, PCNA, MMP2, CSN3, MYLK, KNG1, NPR1, GUCY2C, GJA1, KCNMA1, EDNRA, ELN, VWF,
MMP9, CNN1, PDE5A, PDGFA, CD68, HBEGF, IGF1, F3, DNAH8, TAC1, CAV1, IL1B, CCL2, HBA1, LDLR, HBA2, ACE, GJA4, VCL, FGF1, F8, PDGFRB, VCAM1, PLG, MMP1,
VEGFA, TPM1, CALM3, CALM2, TNF, CALM1, CD34, AAAS, TRPC1, SEBOX, SPP1, AKT1, SERPINE1, GLB1, NOTCH4, JUN, OLR1, TRPC6, NOTCH3, ADCY2, P2RX1, ICAM1, PTGS2, GJC1, TIMP1,
TIMP2, TNC, ESR1, RYR1, MBTPS1, ANGPT1, DECR1, INS, CALCA, ACTA2, TRPM4, BMPR2, REN, VCAN, SRC, SOD2, PLAT, FOS, KCNA5, APOB, PLAU, ACTG1, DNTT, EDNRB, CCN2,
CAV3, AOC3, AOC2, F2R, ADM, TSC2, NPPA, PLA2G1B, KDR, NOX1, AR, PTGIR, KLF5, GJA5, ACTG2, TRPC4, DCN, MRTFA, TRPC3, ACTB, ANGPT2, DNM2, PRKG1, TGFB3, BGN,
CD44, ALB, CTNNBIP1, PGF, SMAD2, NPY, FLT1, FBN1, CAT, TGFBR2, NES, PGR, PPP1R14A, IGFBP5, THBS1, CDH5, MMP3, IL6, HMOX1, NPPC, MMP14, PDGFC, PPARG, NOS2, CAV2,
LOX, VIP, PPP1R12A, NOX4, FBLN5, RYR3, PXN, PTGS1, PTGIS, SLC8A1, BMP4, CLCN3, EGR1, COL4A6, RAMP1, SMAD3, ADRA1B, HRH1, CCND1, TIMP3, NT5E, MYH9, PPARA, EDN3, SDC2,
ITPR3, KCNJ8, CD40LG, ABCC8, TBX18, CMA1, CASP3, CCN1, FGFR1, KLF4, TP53, TRPC5, CCK, P2RY2, S100A4, S1PR2, CRP, RGS5, MIR145, CALCRL, MAPK3, SORL1, CSRP2, UTS2, EFEMP2,
CYBA, APOA1, LPA, MGAM, MLNR, NPS, EDA, ITPR1, TRPV4, RBPMS2, SOD3, CDK2, CDKN1A, SST, TGFB2, DES, VASP, OXTR, IL1A, ECE1, AGER, PSMC6, GRP, MLN, MTOR,
ESR2, SCARB1, BAX, MYLK3, NGF, CD36, PRDM6, PDGFRA, MEOX2, MRTFB, PTHLH, SCARB2, NOTCH1, SUCLG2, CDKN1B, MMP12, ANO1, RAC1, HMGCR, MGP, MCAM, ROCK2, CTSS, COL1A2, PTPN3,
CTH, RAC3, MYH10, BMP2, HMOX2, DMD, MMP7, TRPV1, EGFR, CREG1, MYEF2, SERPINC1, PTPN11, CYP2J2, CD40, ANG, ROCK1P1, SPARC, ALPP, GATA6, CCR2, AVP, PTGER4, THBD, LPL,
MMP13, ALPG, ALPL, KCNA2, TSPO, ISL1, GAPDH, CDH13, STAT3, KCNIP4, ITGA2, CTTN, CX3CR1, TBXA2R, KIT, RYR2, ACTA1, ENO2, PLN, KCNQ4, GATA4, GFAP, ROCK1, TACR2, TFPI,
IGF1R, CXCL8, TSHZ3, KLF2, SLC25A16, ADRA1A, RPS6KB1, PDGFD, STIM1, S1PR1, ARHGEF12, NFKBIA, SELP, KCNN3, THY1, NOS1, ADRA1D, COL4A5, C5AR1, AGTR1, GRK5, NR4A3, SELE, PTGES, DDR2,
FGFR2, ANXA5, SACS, DDOST, SHH, GNAQ, CX3CL1, PGM5, F2RL1, MYL12A, CD4, TACR1, BEST3, UTRN, ESAM, KCNN4, ENTPD1, KCNB2, APLNR, TLR4, HEY2, EFNB2, NFATC3, IGFBP3, KCNJ11,
GAL, TIE1, MYOD1, DDR1, MAPK8, P2RX2, JAG1, BDKRB1, CSRP1, TGFBR1, COMT, ELANE, KRT15, ITGA8, LYVE1, HSPA4, HSPD1, HIF1A, MAPK14, CXCL12, ACTR5, P2RY6, RBPJ, IRAG1, SIRPA,
NR4A1, NKX2-5, SPHK1, KCNK4, CYSLTR2, MAP2K1, CST3, PCLAF, SCARF1, CRIP2, MMP8, ATP2A2, ADRB2, CDK4, ITGA1, TRPC7, PDE4A, KCNQ5, NPR2, ELP4, CORIN, DCBLD2, HDAC8, SERPINE2, ADORA1,
LIPG, PTGFR, ITGB1, RGS4, TGM2, GNA14, TRPV2, MPRIP, SYNM, MME, HRAS, PTEN, SLC18A3, RAP1A, ABCA1, IGFBP4, PRSS38, CNR1, SOX9, UPK3A, FLT4, CSF2, GRK2, MESP1, CADM1,
ITGA2B, LTBP1, TSC1, EDN2, TH, PTH, SMPD2, MYF5, ARHGAP42, MMP16, ACE2, TLR2, SCPEP1, ACHE, PROM1, NTS, RAMP2, CREB1, TAC3, RBMS1, KCNJ2, NOX5, MAPK11, TRPM5, DUOX1,
PALLD, PLA2G10, FOXF1, ARHGAP24, CBS, IGFBP2, AZU1, SMAD4, ENG, MB, RCC1, PDE1C, SIRT1, TNNT2, MECOM, GAST, BCL2L1, S1PR3, TF, ATP6AP2, RUNX2, MIF, ANXA6, RETN, FOXC2,
F7, MKI67, TFPI2, PTBP1, GSTA4, EIF2AK3, RNASEH2A, TNFRSF11B, AIF1, B3GALT4, MEF2C, IGFBP1, WNT7B, P4HB, BHLHE22, CAVIN1, AGT, PARP1, GSTA3, LPP, SOX10, AKR1B1, GSTA2, FTH1, SMAD7,
UTS2R, GSTA1, PTGDS, SMTNL1, MAPKAP1, WTAP, DUOX2, MEF2D, CACNA1C, GNA11, PF4, PLGLB1, KRT8, ADA, PTK2, PLCB3, CCL13, PLA2G2A, MAPK13, NPR3, EPHB4, STAT1, TIMP4, ARHGAP35, P2RX7,
BSG, KLF10, ORAI1, LRRC26, CCL5, SLC6A7, CTHRC1, ILK, HPSE, FASLG, RTN4, BCHE, ACP3, IL10, SP1, SMCP, TCF21, CD47, ITGAM, FTL, STON1-GTF2A1L, VEGFC, IRS1, AFAP1, LAMB2,
LGALS3, DIAPH3, KCNK2, SERPINH1, CSK, NOG, PDE6A, NTPCR, CDC42, ENTPD5, CFL2, ZYX, BMPR1A, PDE3A, SLC6A4, AEBP1, TAGLN2, S100A2, PDE11A, IL13, F2, BCAR1, ADAM17, ABI2, JAK2,
MPO, FGF10, CLCA4, RAMP3, GPR135, RMDN3, NGFR, ADAM8, TUBA1A, WNT1, PPIG, MAP4, CDH11, ESYT3, PDPN, C3AR1, WFDC1, KCNA1, CLCA1, PRR11, HDAC4, ADAM15, PTCH1, HGF, CYP20A1,
PTPN12, P2RX3, ENTPD8, ACVRL1, CCN3, DAG1, CDH2, CSN1S1, HAS2, CCR5, NR3C2, CABIN1, APOA2, CHRM3, VEGFB, ADAM33, RFX5, CLCA2, OSM, TWIST1, FOXS1, IL18, PTGER3, CTSD, LIMK2,
PLCL1, UPK1A, CASQ1, KCNC1, GRB2, CASQ2, CSF1R, TPM2, MET, PDK2, PPIA, THBS2, TERT, HMGB1, CASR, GLMN, PODN, PAK1, MEF2A, SDC4, CXCL16, CLEC2B, MED8, BRD4, SOAT1,
ADGRE5, ABCG1, NFAT5, COL3A1, LMOD3, ADAMTS1, NFE2L2, TYMP, SCN9A, ANKRD1, ETS1, SAA4, YY1, ARID5B, FOXO4, HRH2, FGF7, HDAC9, ITGA4, PTPRD, GNA15, PIGF, EMILIN1, LIPA, CYP1B1,
FOSL1, PDE6C, INSR, PAPPA, VIPR1, CRHR2, VEGFD, TP63, NFE2L3, DICER1, CXCL10, NOTCH2NLA, KCNC2, NOTCH2, SP8, HOXB7, RIDA, BCL2, TRPA1, TRPM7, ASB5, SMPD3, RLN2, PPBP, HLA-C,
TGFB1I1, CALCB, ABCC5, MAPT, ARL6IP4, SSPN, MCAT, DLL4, HOXA5, ZHX2, LMOD2, CETP, ITGAV, LRP1B, IGFBP7, NR3C1, APOL6, KCNC4, BIRC5, SYP, KREMEN1, COL1A1, ANO9, SOX2, SEC14L3,
LGALS1, FBN2, ACOT7, GNRH1, GPX1, FUT4, SEC24C, ITPR2, NPTXR, IL11, F10, AQP1, PHACTR1, RPIA, GTPBP1, LTBP2, KCNAB2, HDC, FKBP1A, PRKAR2A, GPR79P, EPHX2, MYL6, VASH1, COL18A1,
ALOX5, HEY1, FERMT2, SLCO2A1, IAPP, LAP3, MED18, PDE4B, KCNQ1, CDK1, PI3, LMOD1, PPP1R11, KCNK10, ZC3HC1, TBXAS1, NANOG, WT1, KRT18, UCN, RBP1, ADRB1, HAPLN3, PTPN1, CSRP3,
SMAD6, PROS1, SMARCA4, GPER1, PTGES2, PHF12, CCM2, PPP1R14C, REL, RGCC, MMP26, HOXA4, GHRL, ANXA7, PRKD1, DAPK3, KCNAB1, TACR3, F2RL2, SLC4A7, SEC24A, NPPB, HAS3, PLA2G4A, PRKCE,
LYZ, EPC2, MYC, FBL, BGLAP, MYBL2, APP, MAP2, ANO8, MSN, CCR1, ATL3, LGALS2, FSCN3, P2RX4, PRAC1, DPP4, MYOG, KANK2, IL4, IGF2, RAPGEF2, TRPM8, FSCN1, ADRB3,
PRSS22, PRKCA, PTH1R, IFITM1, FGF9, S100B, CXCR2, RHEBL1, SGK1, FSCN2, AREG, CIB1, SLC2A1, CFTR, CTSL, COL21A1, KRT7, CTSK, HDAC7, C1GALT1C1, RAVER1, ATP11A, NEDD4, ANXA2, CEL
